Disease: peroxisomal disease
Species: Drosophila melanogaster
Database: Alliance of Genome Resources disease annotations
Description: An inherited metabolic disorder that involves peroxisome malfunction.
Identifier: DOID:906
Synonyms: General Peroxisomal Dysfunction; general peroxisomal dysfunctions; Multiple Peroxisomal Dysfunction; Multiple Peroxisomal Dysfunctions; Peroxisomal Disorder; Peroxisomal Disorders
Parent terms: is a inherited metabolic disorder
Child terms with annotated genes: mevalonic aciduria (1); peroxisomal acyl-CoA oxidase deficiency (4); alpha-methylacyl-CoA racemase deficiency (1); Mitchell syndrome (4); peroxisomal biogenesis disorder (18); retinal dystrophy with leukodystrophy (1); D-bifunctional protein deficiency (1); congenital bile acid synthesis defect 4 (1); glutaric acidemia type 3 (1); Refsum disease (3); adrenoleukodystrophy (11); rhizomelic chondrodysplasia punctata (6); acatalasia (2)
Evidence codes: IEA electronic annotation

Associated genes (4):
- Pex6 (Peroxin 6): implicated via orthology, IEA based on Pex6 (Rno)
- Pex13 (Peroxin 13): implicated via orthology, IEA based on PEX13 (Sce) | implicated, CEA (P{SUPor-P}Pex13<KG04339>) PMID:19933170
- Pex2 (Peroxin 2): implicated, CEA (P{EPg}Pex2<HP35039>) PMID:19933170
- Pex10 (Peroxin 10): implicated, CEA (Pex10<10>) PMID:19933170; CEA (Pex10<7>) PMID:19933170

Further genes annotated to more specific terms (36):
- Acox57D-d (acyl-Coenzyme A oxidase at 57D distal)
- Pex16 (Peroxin 16)
- Mvk (Mevalonate kinase)
- Elovl7 (ELOVL fatty acid elongase 7)
- Gnpat (Glyceronephosphate O-acyltransferase)
- CatB (Catalase B)
- CG5065 (uncharacterized protein)
- Pex12 (Peroxin 12)
- CG10877 (uncharacterized protein)
- Pex5 (Peroxin 5)
- Amacr (Alpha-methylacyl-CoA racemase)
- Agps (Alkylglycerone phosphate synthase)
- CG8814 (uncharacterized protein)
- Timp (Tissue inhibitor of metalloproteases)
- Pex3 (Peroxin 3)
- Rho1 (Rho1)
- Cat (Catalase)
- Pex11ab (Peroxin 11a/b)
- Pex1 (Peroxin 1)
- CG17597 (uncharacterized protein)
- Pex14 (Peroxin 14)
- hll (heimdall)
- Acox57D-p (acyl-Coenzyme A oxidase at 57D proximal)
- FarO (Fatty acyl-CoA reductase in oenocytes)
- CG4586 (uncharacterized protein)
- ScpX (Sterol carrier protein X-related thiolase)
- Abcd3 (ATP binding cassette subfamily D member 3)
- MESK2 (Misexpression suppressor of KSR 2)
- Pex7 (Peroxin 7)
- Abcd1 (ATP binding cassette subfamily D member 1)
- ftz-f1 (ftz transcription factor 1)
- Mfe2 (peroxisomal Multifunctional enzyme type 2)
- CG2082 (uncharacterized protein)
- Pex19 (Peroxin 19)
- ACOX1 (acyl-CoA oxidase 1)
- bgm (bubblegum)
